Set: CUL1
Organism: Homo sapiens
Source: Harmonizome dataset Hub Proteins Protein-Protein Interactions
Set type: hub protein
Association: protein-hub protein associations from aggregated protein-protein interaction data
Measurement: association by data aggregation
cullin 1.  (NCBI Entrez Gene Database, 8454)
Link: http://www.ncbi.nlm.nih.gov/gene/8454

Genes (123):
AXL, BORA, BTRC, CAND1, CAND2, CCNA2, CCND1, CDC25A, CDC34, CDCA3, CDK2, CDK9, CDKN1A, CDKN1B, CDKN1C, CDT1, CHEK1, CHUK, COMMD1, COPS2, COPS3, COPS4, COPS5, COPS6, COPS7A,
COPS7B, COPS8, CTNNB1, CUL1, CUL7, DCUN1D1, DUSP1, E2F1, EBF1, EBF2, EEF2, EID1, FAF1, FAF2, FBH1, FBXL12, FBXL20, FBXL3, FBXO11, FBXO2, FBXO25, FBXO27, FBXO3, FBXO31, FBXO33,
FBXO4, FBXO44, FBXO6, FBXO7, FBXW11, FBXW2, FBXW4, FBXW5, FBXW7, FBXW8, FMR1, FOXL2, GCM1, GPS1, HEY1, HIPK2, HNRNPU, HSPA4, IKBKE, KEAP1, MAP3K15, MAP3K5, MCC, MYC, MYOG,
NEDD8, NFKBIA, NFKBIB, NFKBIE, NLK, NR1D2, NSFL1C, OSBPL10, PAK1IP1, PMS1, POP1, PPP1CA, PRKN, PRPF40A, PSMA2, PSMA4, PSMA6, PSMA7, PSMD4, PTGS2, RAC2, RBL2, RBX1, RCE1, RNF7,
RPRM, SAP130, SARS2, SKP1, SKP1P2, SKP2, SLX1B, SLX4IP, SMAD3, SNRNP70, TBK1, THRA, TP53INP2, TRAF6, TRIM21, UBA3, UBC, UBE2M, UBXN1, UBXN7, VCP, YBX1, ZC3HC1
